Progressive intrahepatic cholestasis (disorder)
Homo sapiens, DisGeNET, all sources

UMLS: C0268312
Class: Disease or Syndrome

Score 0.3 or more (3):
ATP8B1 ABCB11 ABCB4

Score 0.1 to 0.3 (1):
- NR1H4 (nuclear receptor subfamily 1 group H member 4)

Score below 0.1, mostly text-mined (27):
GGTLC1, LOC102724197, GGT1, GGTLC5P, GGTLC3, GGT2P, GGTLC4P, ABCC2, MYO5B, TJP2, ABCC4, KLHL1, HSD3B7, SYCE1L, APOE, CFTR, DNAH8, IBSP, ABCB1, SLC10A2, ABCC3, ABCG2, CHST3, FGF19, SLC25A13,
SLCO1B1, IMMT
